# glutathione peroxidase activity

Organism: Homo sapiens
Source: Harmonizome dataset GO Molecular Function Annotations 2015
Set type: molecular function

Catalysis of the reaction: 2 glutathione + hydrogen peroxide = oxidized glutathione + 2 H2O. (Gene Ontology, GO_0004602)

Genes (18):
ALOX5AP CLIC2 GPX1 GPX2 GPX3 GPX4 GPX5 GPX6 GPX7 GPX8 GSTK1 GSTT1 GSTZ1 LTC4S MGST1 MGST2 MGST3 PRDX6

Link: http://amigo.geneontology.org/amigo/term/GO:0004602
